Organism: Saccharomyces cerevisiae S288C
Source: Gene Ontology annotations
Aspect: biological process
Evidence codes: IBA biological aspect of ancestor; IDA direct assay; IEA electronic annotation; IGI genetic interaction; IMP mutant phenotype; RCA reviewed computational analysis

Genes annotated directly (3):
- DGA1 (diacylglycerol O-acyltransferase): involved in, IDA PMID:11751830; IMP PMID:11751830; IBA; IEA; 1 more
- LRO1 (phospholipid:diacylglycerol acyltransferase): involved in, IDA PMID:10747858; IMP PMID:10747858; IBA; IEA; 1 more
- PAH1 (phosphatidate phosphatase PAH1): involved in, IGI with DPP1 PMID:24196957; IGI with LPP1 PMID:24196957; IMP PMID:24196957; IDA PMID:29765047; 2 more

Genes annotated directly: involved in, RCA (6):
- GPT2 (bifunctional glycerol-3-phosphate/glycerone-phosphate O-acyltransferase GPT2)
- LPP1 (phosphatidate phosphatase LPP1)
- SLC1 (1-acylglycerol-3-phosphate O-acyltransferase SLC1)
- DPP1 (bifunctional diacylglycerol diphosphate phosphatase/phosphatidate phosphatase)
- DGK1 (diacylglycerol kinase)
- SCT1 (bifunctional glycerol-3-phosphate/glycerone-phosphate O-acyltransferase SCT1)

GO term: triglyceride biosynthetic process
The chemical reactions and pathways resulting in the formation of a triglyceride, any triester of glycerol.
Identifier: GO:0019432
Synonyms: triacylglycerol biosynthesis; triacylglycerol biosynthetic process; triglyceride anabolism; triglyceride biosynthesis; triglyceride formation; triglyceride synthesis
Parent terms: is a triglyceride metabolic process; is a acylglycerol biosynthetic process
